decreased protein localization to meiotic spindle pole body
Schizosaccharomyces pombe, PomBase single-locus phenotype annotations

A cell phenotype in which the localization of a protein to the meiotic spindle pole body is decreased.

Identifier: FYPO:0002772
Synonyms: decreased protein localisation to meiotic spindle pole body; decreased protein localization to meiotic SPB; reduced protein localization to meiotic spindle pole body
Parent terms: is a decreased protein localization to spindle pole body; is a abnormal protein localization to meiotic spindle pole body
Child terms with annotated genes: decreased protein localization to meiotic spindle pole body during meiosis II (2); delayed onset of protein localization to meiotic spindle pole body during meiosis I (2); decreased protein localization to meiotic spindle pole body during meiosis I (2)

Genes whose perturbation gives this phenotype (5):
- cdc2 (cyclin-dependent protein kinase Cdk1/Cdc2): cdc2-asM17 (amino_acid_mutation, Knockdown, microscopy) PMID:22438582
- spo13 (protein Spo13): spo13delta (deletion, microscopy) PMID:27630265
- ypt3 (Rab11 family GTPase Ypt3): ypt3-ki8 (amino_acid_mutation, Not assayed or wild type, microscopy) PMID:27630265
- bqt2 (bouquet formation protein Bqt2): bqt2delta (deletion, microscopy) PMID:16303567
- sad1 (protein Sad1): sad1.1 (amino_acid_mutation, Not assayed or wild type, microscopy) PMID:27889481

Further genes annotated to more specific terms (6):
- mcp6 (horsetail movement protein Hrs1/Mcp6)
- plo1 (Polo kinase Plo1)
- cdc31 (centrin)
- sid4 (SIN component scaffold protein Sid4)
- bqt1 (bouquet formation protein Bqt1)
- cdc11 (SIN component scaffold protein cdc11)
